4-alpha-methyl-delta7-sterol oxidation
Arabidopsis thaliana, Gene Ontology annotations

A lipid oxidation process proceeding through a series of three successive monooxygenations of the alpha methyl group on the C4 carbon (CH3 to CH2OH to CHO to COOH) and resulting in this overall reaction: 4-alpha-methyl-delta7-sterol + 3 NADPH + 3 H+ + 3 O2 = 4-alpha-carboxy,delta7-sterol + 3 NADP+ + 3 H2O.

Identifier: GO:0080065
Parent terms: is a lipid oxidation
Aspect: biological process
Evidence codes: IBA biological aspect of ancestor; IGI genetic interaction

Genes annotated directly (2):
- SMO2-1 (sterol 4-alpha-methyl-oxidase 2-1): acts upstream of or within, IGI with SGD:S000003292 PMID:14653780 | involved in, IBA
- SMO2-2 (sterol 4-alpha-methyl-oxidase 2-2): acts upstream of or within, IGI with SGD:S000003292 PMID:14653780 | involved in, IBA
